Organism: Homo sapiens
Source: Enrichr library Reactome 2022
Set type: genes taking part in a curated pathway
Resource: https://reactome.org/download-data

Genes (212):
ABHD12, ABHD6, ADRA1A, ADRA1B, ADRA1D, AGTR1, AGXT, ANXA1, APP, ARHGEF25, AVPR1A, AVPR1B, BDKRB1, BDKRB2, BRS3, BTK, CASR, CCKAR, CCKBR, CCL23, CD200R1, CHRM1, CHRM3, CHRM5, CREB1,
CYSLTR1, CYSLTR2, DAGLA, DAGLB, DGKA, DGKB, DGKD, DGKE, DGKG, DGKH, DGKI, DGKK, DGKQ, DGKZ, DHX34, EDN1, EDN2, EDN3, EDNRA, EDNRB, EGFR, F2R, F2RL1, F2RL2, F2RL3,
FFAR1, FFAR2, FFAR3, FFAR4, FPR2, GAST, GCG, GHRL, GHSR, GNA11, GNA14, GNA15, GNAQ, GNB1, GNB2, GNB3, GNB4, GNB5, GNG10, GNG11, GNG12, GNG13, GNG2, GNG3, GNG4,
GNG5, GNG7, GNG8, GNGT1, GNGT2, GNRH1, GNRH2, GNRHR, GPNMB, GPR132, GPR143, GPR17, GPR39, GPR4, GPR65, GPR68, GPRC6A, GRB2, GRK2, GRK5, GRM1, GRM5, GRPR, HBEGF, HCRT,
HCRTR1, HRAS, HTR2A, HTR2C, ITPR1, ITPR2, ITPR3, KALRN, KISS1, KISS1R, KNG1, LPAR1, LPAR2, LPAR3, LPAR4, LPAR5, LPAR6, LTB4R, LTB4R2, MAPK1, MAPK3, MAPK7, MCHR1, MCHR2, MGLL,
MLNR, MMP3, MRLN, NLRP3, NMBR, NMS, NMU, NMUR1, NMUR2, NPFF, NPFFR1, NPFFR2, NPS, NPSR1, NRAS, NTS, NTSR1, NTSR2, OPN4, OXT, OXTR, P2RY1, P2RY10, P2RY2, P2RY6,
PIK3CA, PIK3R1, PIK3R2, PIK3R3, PLCB1, PLCB2, PLCB3, PLCB4, PMCH, PPAN-P2RY11, PRKCA, PRKCD, PRKCE, PRKCH, PRKCQ, PROK1, PROK2, PROKR1, PROKR2, PTAFR, PTGER1, PTGFR, QRFP, QRFPR, RASGRP1,
RASGRP2, RGS1, RGS16, RGS17, RGS18, RGS19, RGS21, RGS3, RGS4, RGS5, RGSL1, RIPK2, RPS6KA1, RPS6KA2, RPS6KA3, SAA2, SOS1, TAC1, TAC3, TACR1, TACR2, TACR3, TBXA2R, TRH, TRHR,
TRIO, TRPC3, TRPC6, TRPC7, TTF2, UCMA, UTS2, UTS2B, UTS2R, XCL1, XCL2, XCR1

Gene set: G Alpha (Q) Signaling Events R-HSA-416476
